# MGA

Organism: Homo sapiens
Source: miEAA, NPInter mature

microRNAs (25):
hsa-miR-3157-5p, hsa-miR-2116-3p, hsa-miR-485-3p, hsa-miR-570-3p, hsa-miR-494-3p, hsa-miR-4261, hsa-miR-657, hsa-miR-216a-3p, hsa-miR-876-3p, hsa-miR-888-3p, hsa-miR-3182, hsa-miR-3167, hsa-miR-205-3p, hsa-miR-154-3p, hsa-miR-28-3p, hsa-miR-1252-5p, hsa-miR-539-5p, hsa-miR-519a-3p, hsa-miR-519b-3p, hsa-miR-708-3p, hsa-miR-767-3p, hsa-miR-519c-3p, hsa-miR-26b-3p, hsa-miR-1284, hsa-miR-512-3p
